sulfinoalanine decarboxylase activity
Rattus norvegicus, Gene Ontology annotations

Catalysis of the reaction: 3-sulfino-L-alanine = hypotaurine + CO2.

Identifier: GO:0004782
Synonyms: sulphinoalanine decarboxylase activity
Parent terms: is a carboxy-lyase activity
Aspect: molecular function
Evidence codes: IBA biological aspect of ancestor; IDA direct assay; IEA electronic annotation; ISO sequence orthology; ISS sequence or structural similarity

Genes annotated directly (2):
- Gadl1 (glutamate decarboxylase-like 1): enables, ISO
- Csad (cysteine sulfinic acid decarboxylase): enables, IDA PMID:8029009; IDA (occurs in liver) PMID:9635011; IEA; ISS; 2 more
